# GOBP_REGULATION_OF_VASCULAR_ASSOCIATED_SMOOTH_MUSCLE_CONTRACTION

Organism: Homo sapiens
Source: MSigDB 2026.2.Hs, GO biological process

regulation of vascular associated smooth muscle contraction

Members (11):
ADRA2B ATP2B1 CALHM5 DOCK4 DOCK5 MAP2K1 MIR21 MYLK OXGR1 STUB1 ZDHHC21

Exact source: GO:0003056
